# positive regulation of axon guidance

Organism: Bos taurus
Source: Gene Ontology annotations
Aspect: biological process
Evidence codes: ISS sequence or structural similarity

Any process that activates or increases the frequency, rate or extent of axon guidance.

Genes annotated directly (1):
- TUBB2B (tubulin, beta 2B class IIb): involved in, ISS

Further genes annotated to more specific terms (1):
- ATOH7 (atonal bHLH transcription factor 7)

Identifier: GO:1902669
Synonyms: positive regulation of axon pathfinding; up regulation of axon guidance; up regulation of axon pathfinding; up-regulation of axon guidance; up-regulation of axon pathfinding; upregulation of axon guidance
Parent terms: is a positive regulation of neuron projection development; is a regulation of axon guidance
Regulates: positively regulates axon guidance
Child terms with annotated genes: positive regulation of retinal ganglion cell axon guidance (1)
